Organism: Saccharomyces cerevisiae S288C
Source: Gene Ontology annotations
Aspect: biological process
Evidence codes: IMP mutant phenotype

Genes annotated directly (1):
- MGA2 (Mga2p): involved in, IMP PMID:11509659

GO term: cellular response to cobalt ion
Any process that results in a change in state or activity of a cell (in terms of movement, secretion, enzyme production, gene expression, etc.) as a result of a cobalt ion stimulus.
Identifier: GO:0071279
Parent terms: is a response to cobalt ion; is a cellular response to metal ion
